# 251 min post first-cleavage Ce

Organism: Caenorhabditis elegans
Source: WormBase development annotations

The time period encompassing the 251st minute post first cleavage at 20 Centigrade with respect to Sulston's lineage tree.

Genes expressed at this stage: WBPaper00040986 (85):
alr-1, ama-1, attf-4, B0310.2, C25D7.10, C50F7.5, cdc-5L, ceh-16, ceh-21, ceh-32, ceh-36, ceh-41, ceh-43, ceh-6, cep-1, cnd-1, dhhc-10, die-1, dpl-1, dpy-31, dsl-1, eef-1A.1, egl-27, egl-5, elt-1,
elt-6, eor-1, F16B12.6, F21D5.9, fkh-4, gadr-1, ges-1, glp-1, hlh-1, hlh-16, hlh-26, hlh-3, hnd-1, lin-11, lin-26, lin-32, lin-39, lsy-27, mab-5, madf-10, mep-1, mir-57, mnm-2, moe-3, myrf-2,
nfyb-1, nhr-171, nhr-2, nhr-23, nhr-25, nhr-49, nhr-67, nhr-68, nhr-69, nhr-79, pal-1, pax-3, pbrm-1, pgp-3, pha-4, pros-1, R144.3, rad-54.L2, rbm-26, saeg-2, sdz-28, sdz-38, sma-9, sup-37, swsn-7,
T22C8.3, tbx-11, tbx-35, tbx-8, tbx-9, tlp-1, tps-2, unc-130, vab-7, zip-8

Identifier: WBls:0000362
Parent terms: is a occurrent; is a C. elegans life stage occurring during gastrulation; part of gastrulating embryo Ce
